Set: KEGG_MEDICUS_REFERENCE_PROCESSING_OF_FILAGGRIN_TO_AMINO_ACIDS
Species: Homo sapiens
Database: MSigDB 2026.2.Hs, KEGG MEDICUS pathways
Description: Pathway Definition from KEGG: FLG -- PADI1,PADI3+CASP14,CAPN1+BLMH -> AA. Processing of filaggrin to amino acids. Pathway ID: N01931. Pathway type: Reference. Pathway class: nt06545 Cornified envelope formation.
Exact source: N01931

Members (7):
- BLMH (bleomycin hydrolase)
- CAPN1 (calpain 1)
- CASP14 (caspase 14)
- FLG (filaggrin)
- FLG2 (filaggrin 2)
- PADI1 (peptidyl arginine deiminase 1)
- PADI3 (peptidyl arginine deiminase 3)
